Mitotic DNA Replication Checkpoint Signaling (GO:0033314)
Homo sapiens, Enrichr library GO Biological Process 2026

Set type: genes annotated to a Gene Ontology biological process
Resource: http://www.geneontology.org/

Genes (13):
CDC6 CDC7 CLSPN DBF4 DONSON HUS1 HUS1B NAE1 ORC1 RAD17 TICRR TOPBP1 ZNF830
